mitochondrial respiratory chain complex IV absent from cell
Schizosaccharomyces pombe, PomBase single-locus phenotype annotations

A cell phenotype observed in the vegetative growth phase of the life cycle in which the cell does not contain any detectable respiratory chain complex IV in the mitochondria.

Identifier: FYPO:0003732
Synonyms: absent mitochondrial respiratory chain complex IV; mitochondrial respiratory chain complex IV absent from cell during vegetative growth
Parent terms: is a altered level of macromolecular complex during vegetative growth

Genes whose perturbation gives this phenotype (1):
- cox18 (protein Cox18): cox18delta (deletion, Other) PMID:16911509
